# regulation of response to drug

Organism: Homo sapiens
Source: miEAA, miRPathDB GO Biological process mature

microRNAs (8):
- hsa-miR-23a-3p
- hsa-miR-27a-3p
- hsa-miR-126-3p
- hsa-miR-153-3p
- hsa-miR-1180-3p
- hsa-miR-27b-3p
- hsa-miR-96-5p
- hsa-miR-199a-3p
